PIP2(18:1(11Z)/16:0)
Homo sapiens, Harmonizome dataset HMDB Metabolites of Enzymes

Link: http://www.hmdb.ca/metabolites/HMDB10072
Set type: metabolite
Association: protein-metabolite associations by manual literature curation
Measurement: association by literature curation

Genes (80):
- ATP8A2 (ATPase phospholipid transporting 8A2)
- PIK3C3 (phosphatidylinositol 3-kinase catalytic subunit type 3)
- PIGF (phosphatidylinositol glycan anchor biosynthesis class F)
- PIGZ (phosphatidylinositol glycan anchor biosynthesis class Z (Gwada blood group))
- PIGY (phosphatidylinositol glycan anchor biosynthesis class Y)
- PIGG (phosphatidylinositol glycan anchor biosynthesis class G (EMM blood group))
- PLCG2 (phospholipase C gamma 2)
- PTEN (phosphatase and tensin homolog)
- PLCD3 (phospholipase C delta 3)
- ATP10B (ATPase phospholipid transporting 10B (putative))
- PLEKHA8 (pleckstrin homology domain containing A8)
- PLTP (phospholipid transfer protein)
- PREX1 (phosphatidylinositol-3,4,5-trisphosphate dependent Rac exchange factor 1)
- ATP11B (ATPase phospholipid transporting 11B (putative))
- ATP8B2 (ATPase phospholipid transporting 8B2)
- ACAP1 (ArfGAP with coiled-coil, ankyrin repeat and PH domains 1)
- PIK3CD (phosphatidylinositol-4,5-bisphosphate 3-kinase catalytic subunit delta)
- PIGA (phosphatidylinositol glycan anchor biosynthesis class A)
- PISD (phosphatidylserine decarboxylase)
- PITPNC1 (phosphatidylinositol transfer protein cytoplasmic 1)
- PLCH2 (phospholipase C eta 2)
- PLSCR5 (phospholipid scramblase family member 5)
- PIGS (phosphatidylinositol glycan anchor biosynthesis class S)
- PIGN (phosphatidylinositol glycan anchor biosynthesis class N)
- PLCG1 (phospholipase C gamma 1)
- PITPNM1 (phosphatidylinositol transfer protein membrane associated 1)
- ATP9A (ATPase phospholipid transporting 9A)
- PLSCR1 (phospholipid scramblase 1)
- PLCXD3 (phosphatidylinositol specific phospholipase C X domain containing 3)
- PIK3CB (phosphatidylinositol-4,5-bisphosphate 3-kinase catalytic subunit beta)
- PITPNB (phosphatidylinositol transfer protein beta)
- PIP4P2 (phosphatidylinositol-4,5-bisphosphate 4-phosphatase 2)
- PIP4P1 (phosphatidylinositol-4,5-bisphosphate 4-phosphatase 1)
- PLCB2 (phospholipase C beta 2)
- INPP5D (inositol polyphosphate-5-phosphatase D)
- PIGT (phosphatidylinositol glycan anchor biosynthesis class T)
- ATP8B3 (ATPase phospholipid transporting 8B3)
- ATP8B1 (ATPase phospholipid transporting 8B1)
- ATP8A1 (ATPase phospholipid transporting 8A1)
- PLCB4 (phospholipase C beta 4)
- ATP8B4 (ATPase phospholipid transporting 8B4 (putative))
- PIGW (phosphatidylinositol glycan anchor biosynthesis class W)
- ATP11C (ATPase phospholipid transporting 11C (ATP11C blood group))
- PITPNA (phosphatidylinositol transfer protein alpha)
- PLCD1 (phospholipase C delta 1)
- PLCD4 (phospholipase C delta 4)
- ATP10D (ATPase phospholipid transporting 10D (putative))
- PLA1A (phospholipase A1 member A)
- PIGB (phosphatidylinositol glycan anchor biosynthesis class B)
- PIK3CG (phosphatidylinositol-4,5-bisphosphate 3-kinase catalytic subunit gamma)
- ATP10A (ATPase phospholipid transporting 10A (putative))
- PIK3CA (phosphatidylinositol-4,5-bisphosphate 3-kinase catalytic subunit alpha)
- ASAP1 (ArfGAP with SH3 domain, ankyrin repeat and PH domain 1)
- PLCB1 (phospholipase C beta 1)
- PIGV (phosphatidylinositol glycan anchor biosynthesis class V)
- PLCH1 (phospholipase C eta 1)
- PITPNM3 (PITPNM family member 3)
- PIGQ (phosphatidylinositol glycan anchor biosynthesis class Q)
- PIGC (phosphatidylinositol glycan anchor biosynthesis class C)
- PTDSS2 (phosphatidylserine synthase 2)
- PLSCR4 (phospholipid scramblase 4)
- INPPL1 (inositol polyphosphate phosphatase like 1)
- PTDSS1 (phosphatidylserine synthase 1)
- PIGX (phosphatidylinositol glycan anchor biosynthesis class X)
- ATP11A (ATPase phospholipid transporting 11A)
- PLCXD1 (phosphatidylinositol specific phospholipase C X domain containing 1)
- PIGO (phosphatidylinositol glycan anchor biosynthesis class O)
- PLSCR3 (phospholipid scramblase 3)
- PIGL (phosphatidylinositol glycan anchor biosynthesis class L)
- PLCXD2 (phosphatidylinositol specific phospholipase C X domain containing 2)
- PIGH (phosphatidylinositol glycan anchor biosynthesis class H)
- TPTE2 (transmembrane phosphoinositide 3-phosphatase and tensin homolog 2)
- PITPNM2 (phosphatidylinositol transfer protein membrane associated 2)
- PLCE1 (phospholipase C epsilon 1)
- PLCB3 (phospholipase C beta 3)
- PLSCR2 (phospholipid scramblase 2)
- PLCZ1 (phospholipase C zeta 1)
- CAVIN2 (caveolae associated protein 2)
- PIGM (phosphatidylinositol glycan anchor biosynthesis class M)
- PIGU (phosphatidylinositol glycan anchor biosynthesis class U)
